Gene list: Hydrops Fetalis MP:0002192
Species: Mus musculus
Database: Enrichr library MGI Mammalian Phenotype Level 4 2024
Set type: genes associated with a phenotype
Resource: http://www.informatics.jax.org/

Genes (52):
- Adamts6 (ADAM metallopeptidase with thrombospondin type 1 motif 6)
- Adm (adrenomedullin)
- Arf6 (ARF GTPase 6)
- Bmp10 (bone morphogenetic protein 10)
- Calcrl (calcitonin receptor-like)
- Chrd (chordin)
- Cited2 (Cbp/p300-interacting transactivator, with Glu/Asp-rich carboxy-terminal domain, 2)
- Cop1 (COP1, E3 ubiquitin ligase)
- Crk (Crk proto-oncogene, adaptor protein)
- Csnk2a1 (casein kinase 2, alpha 1 polypeptide)
- Cxcr4 (C-X-C motif chemokine receptor 4)
- Dock1 (dedicator of cytokinesis 1)
- Dph1 (diphthamide biosynthesis 1)
- Ece1 (endothelin converting enzyme 1)
- Fes (Fes proto-oncogene, tyrosine kinase)
- Flt4 (FMS-like tyrosine kinase 4)
- Foxc1 (forkhead box C1)
- Foxm1 (forkhead box M1)
- Foxp1 (forkhead box P1)
- Gata4 (GATA binding protein 4)
- Gnas (GNAS complex locus)
- Hlx (H2.0-like homeobox)
- Ift140 (intraflagellar transport 140)
- Igf1r (insulin-like growth factor I receptor)
- Lhx2 (LIM homeobox protein 2)
- Tbx1 (T-box 1)
- Nat8 (N-acetyltransferase 8 (GCN5-related))
- Nf1 (neurofibromin 1)
- Npr1 (natriuretic peptide receptor 1)
- Osr1 (odd-skipped related transcription factor 1)
- Pcnt (pericentrin (kendrin))
- Pdgfra (platelet derived growth factor receptor, alpha polypeptide)
- Pdgfrb (platelet derived growth factor receptor, beta polypeptide)
- Podxl (podocalyxin-like)
- Pkd1 (polycystin 1, transient receptor potential channel interacting)
- Pkd2 (polycystin 2, transient receptor potential cation channel)
- Ptpn11 (protein tyrosine phosphatase, non-receptor type 11)
- Rictor (RPTOR independent companion of MTOR, complex 2)
- Rit1 (Ras-like without CAAX 1)
- Sox4 (SRY (sex determining region Y)-box 4)
- Syk (spleen tyrosine kinase)
- Sympk (symplekin)
- Tab1 (TGF-beta activated kinase 1/MAP3K7 binding protein 1)
- Tbx2 (T-box 2)
- Tbx5 (T-box 5)
- Tcf7l1 (transcription factor 7 like 1 (T cell specific, HMG box))
- Tfrc (transferrin receptor)
- Tpm1 (tropomyosin 1, alpha)
- Tsc1 (TSC complex subunit 1)
- Vegfc (vascular endothelial growth factor C)
- Zeb1 (zinc finger E-box binding homeobox 1)
- Zfpm2 (zinc finger protein, multitype 2)
